# regulation of protein refolding

Organism: Arabidopsis thaliana
Source: Gene Ontology annotations
Aspect: biological process
Evidence codes: IDA direct assay

Any process that regulates the rate, frequency, or extent of protein refolding. Protein refolding is the process carried out by a cell that restores the biological activity of an unfolded or misfolded protein, using helper proteins such as chaperones.

Genes annotated directly (1):
- CYP5 (cyclophilin 5): involved in, IDA PMID:10715321

Identifier: GO:0061083
Parent terms: is a regulation of protein folding
Regulates: regulates protein refolding
